microRNA set: regulation of glutamate receptor signaling pathway (GO:1900449)
Species: Mus musculus
Database: miEAA, GO Annotations indirect mature

microRNAs (11):
mmu-miR-129-5p mmu-miR-149-5p mmu-miR-223-3p mmu-miR-301b-3p mmu-miR-3093-5p mmu-miR-340-5p mmu-miR-425-5p mmu-miR-669c-5p mmu-miR-669n mmu-miR-758-3p mmu-miR-9-5p
